Organism: Homo sapiens
Source: Enrichr library Rummagene signatures
Set type: gene sets mined from supplementary tables of open-access papers
Resource: https://rummagene.com/

Labelled up (1227):
ODF2L, SHFL, SERAC1, PWWP2B, PGPEP1, FAM89A, CREB5, POLE2, INSIG1, POLA2, ALG10, SIRT3, CTF1, PLEKHA4, LYPD6, METTL2B, FANCL, TNFSF12, VPS28, CNTNAP3, ZCCHC2, NIPAL3, IL24, NEIL1, COMMD9,
OAS3, ADAMTS3, RNF43, FSTL3, E2F1, GOSR2, AHI1, ZGRF1, PTER, MCM10, GPRIN1, ELF4, ARHGEF17, ARMCX1, MAPK9, RNF5, DCLRE1C, SLC25A43, ABHD14B, LRCH4, FADS1, D2HGDH, BTG2, DNAH14, IFIT1,
IFI35, PHYHIP, OSBPL5, FRMD5, S1PR3, OASL, P3H1, MED22, SLCO4A1, DDAH1, FAM53A, DCLRE1B, PTPDC1, TM4SF19, IQSEC2, IL33, TBC1D2B, RBM43, GBP2, ZNG1F, SLC29A2, ZNG1C, KLHL18, HHIPL2, APOBEC3H,
PANK1, LAMA4, ARHGEF4, VRK3, PHC2, ZNF483, SNCAIP, RALB, TMEM52, NDRG4, BNIP3, TRAM2, APOL1, MIGA1, TTC32, SPCS3, DGCR2, SAMD9L, PI15, IFI44L, PPP1R21, LAT, CHEK2, RCOR3, TRPM4,
MIS18A, PTGS1, SULT1A3, GDAP2, SLC35E3, TOM1L2, CXCL16, CTNNAL1, MED28, SPARCL1, ACP6, TMEM51, LEPROT, PHOSPHO2, CRTC2, ZNF358, CORO7, ADAM8, ASIC1, SIRT2, ARL3, SLC35B4, STK32C, ZDHHC16, CRYM,
MUTYH, RAD54B, PI4KA, SLFN12, PPIL3, NMRK1, IFIT1B, ARAP2, MAPT, CEMIP, ARHGDIB, BEAN1, VMA22, ATG16L2, WNT3, CREM, BCAR3, ATG4A, WDR47, ZNF444, GDF9, TMF1, RGL3, SLC39A13, SLC31A1,
HMOX2, SVEP1, COL16A1, NOSTRIN, ACOT11, GSTK1, ZNF600, SH3GL2, UBN2, BCL9, SLC15A2, TIPIN, SREBF2, INTS5, SASS6, TMEM50B, ZFYVE27, TOR2A, SLC12A4, RASSF3, PDE6D, LAMTOR4, ASF1B, PRKCE, FOSL1,
PRPS1, STIMATE, HS2ST1, CCDC71, ORC3, HEATR5B, ZDHHC6, COL4A1, ARHGEF39, VPS35L, TMEM143, CDC25A, FSD1L, BORCS5, TMTC4, SOX12, TGIF2, BACH2, PDE9A, ORC1, PER3, CNTNAP3C, NAT1, SLC25A12, LRRC46,
DENND10P1, KCNMA1, GNA12, PPP2R3A, SMIM30, NUP62CL, RABL2A, ARID3A, PABIR1, MEIOC, DENND2B, TMEM216, DNAJB5, PRUNE1, TGFBRAP1, LRRC8E, MSMO1, PARP12, C1QTNF1, PHF13, PTPRJ, STARD10, SEC24D, TNK2, TNFAIP3,
PAPPA2, CEMIP2, SATB1, PDSS2, CCND3, ATAT1, ZDHHC1, ACOX3, CHRNB1, DNAH17, LCP1, H6PD, RAB29, NRBP2, AMPD3, APOBEC3F, MORN4, TMEM177, ACTG2, PSMG1, FANCA, MSTO1, EML6, RELB, SLC35E2B,
IGSF9B, ENTREP3, ZDHHC23, PPM1K, IL1R1, SCLY, ELAVL2, RAC2, DKK3, NR1H3, CD99L2, DYNLT1, TNFSF12-TNFSF13, FPGT, DHFR, NUDT19, STK11, VGLL3, OTOA, DCAF15, LMLN, FGF11, EML3, IFI27, MGLL,
CCDC85B, ABCC6, CDC42BPG, C1QTNF12, PTPRM, IRAK2, TMEM205, DHX32, TTC13, ZDHHC2, MICB, TEX30, HSPB1, FBXO15, METTL14, NUAK2, HYCC2, UBE2M, PDIA4, TIMM8A, APOE, HCN3, TCFL5, DOCK3, MGMT,
MB21D2, SRBD1, ZNF687, PGBD2, RUSC1, IMMP1L, PRIMPOL, PLGRKT, AMIGO1, IL33R, ZCCHC10, FANCI, KRT14, CUL7, METTL2A, CFAP418, ALKBH6, LSM10, MICALL2, PTHLH, NR2F6, NOL4L, SEC24A, DKK1, SPRED2,
KLHL25, OLR1, MAGOHB, SSH3, MYL7, PDZD2, UAP1, TRIM56, AGO4, EZH1, YIF1B, NFKBID, GGA2, SHKBP1, ENPEP, FBXO27, ACP7, CCDC126, STX12, CLSPN, TOP3A, AP5B1, TDRP, ARHGEF37, GPR108,
RAP1GAP, LAMB2, HSD17B6, PHYH, THEM4, CPEB2, ELMO2, SHISA5, SACK1E, HSPG2, ZFP37, ZMYND8, RIDA, ZNRD2, MID1, HMOX1, SLC35B1, IFI27L2, DIPK1A, ZFP90, MOSPD1, TAFA2, EIF2AK2, KBTBD7, TNS1,
LGALS9, SGMS1, ALG8, ZYG11A, TDRKH, GATA4, LMBR1L, ACSL1, TAF5, TCEANC2, ADGRF4, S100PBP, TRAK1, CRELD2, CERK, PCBD1, GTF2H2C_2, STRADB, PLEKHA6, ERF, TDRD7, GAB4, GAS6, FAM184A, IQCC,
PRSS36, BIRC3, RFC2, NCAPG, GJC1, LEPROTL1, FAM8A1, ANKRD6, MTMR11, GET1, MLLT10, SGPP2, PRUNE2, SLC9A8, PMFBP1, UNKL, PTPA, MANF, PEAR1, CMPK2, LETMD1, RABGEF1, TMEM67, SH3RF2, BPNT1,
BBLN, NAT2, MOSPD2, ADGRV1, CEBPZOS, MSX1, SEPTIN3, AMPD2, TRIQK, CEP295, LRCH1, FAM161A, PTK6, SLC71A2, SLC9A5, INTU, ST3GAL5, TMEM40, LZTS2, CALHM2, SHC4, OSBPL3, LRRIQ3, SULT1A4, PLCH2,
CCDC51, BMAL2, MMP13, STPG1, MND1, MPP1, INSIG2, GALNT12, CCDC15, SLC25A45, NBAS, MAP3K4, TCAF1, CAPN3, FGD1, FAM217B, UBE2J2, PMVK, CYP2R1, FBXL13, PTPRE, TBC1D4, ATP6V1F, ATAD3B, DMTN,
PCBP4, NFATC4, RPUSD2, OSCP1, TSLIG3C, CREG2, PSD3, B3GNT3, TPGS2, MCTS1, KIF3C, FZD2, TMEM86A, ARHGEF19, TMEM201, SALL2, CLDND2, TNFSF15, TCP11L1, CBX7, BABAM1, SAXO1, TRIM34, SNX10, DUOX1,
TMEM80, COL4A6, WRAP73, ATP9B, TRAF1, TUBB3, RPP14, ICAM1, CDC6, CDH11, ADA, WT1, GLRB, TUB, BST2, TGFB1I1, RNF25, RELT, ARHGEF18, PAIP2B, APLP1, AMT, TM7SF2, ADGRB2, SLC36A1,
SULT1A1, OLFML2A, LTBP4, DGKA, TLCD4, VASP, FAM220BP, PYCR3, DDR1, SFR1, KRT7, WWC1, ITPKB, HDDC3, TMEM218, FBXO10, SFXN1, SLC26A2, TOR1B, CYP4F12, PSMB9, ARL6IP5, HK2, ALKBH3, HELZ2,
FURIN, SMAP2, ISG20, LSM11, PLA2G4C, AKR1C1, RRM2, SPTLC3, IFIT3, BMAL1, ZNF239, IGF2BP2, BTN2A3P, HSPBP1, PGBD1, STXBP1, TMEM41B, LAMB3, PLEK2, STARD4, ABTB2, ENO2, TAP1, TMEM267, ARHGAP10,
APOBEC3B, MARVELD1, FBXO9, CNPY4, SMAD7, ZNF318, MYL9, CENPW, CCDC68, MID2, IRF3, NFKB2, CDK18, SLC26A6, SEMA4C, MAPKAPK3, KDM6B, FAM185A, CMTM1, MCUB, EPB41L4B, DUSP19, ACAP3, RSAD1, WDCP,
SLC46A3, CD274, BDKRB2, DENND2C, ALPK3, POLL, CASP6, RAB11FIP5, ACTR1A, ELFN2, FAM220A, NT5E, CSMD3, ZSWIM3, DENND1A, PAFAH2, DOK4, CFAP20DC, LYST, ENTPD1, UBTD1, KLHDC7B, SPAG17, PIK3C3, ATAD3A,
CDK5RAP2, BRF2, DENND10, FANCC, SCMH1, TBL2, DGKZ, COL18A1, GORAB, PAK1, RTN4IP1, HERC6, DHX58, SLC25A17, NME7, MST1L, GBP3, ADGRE5, STAT5A, DAXX, FAM219A, CYP4F11, FBXO41, EGLN3, MTMR7,
INPPL1, ELMOD3, TRMT2A, PGF, SLC25A1, UROD, MAP7D1, CYB5A, TAP2, SMIM13, OTULINL, SLC46A1, CTTNBP2NL, RSAD2, CKLF, SLC17A5, S100A8, BRCA2, ZZEF1, AK1, ZNF879, INSR, HSPA1A, ERP44, LYPLAL1,
BLM, GTF2H2C, OTUB2, TLR1, TMEM164, SBNO2, ABCC10, CCZ1B, PPP2R2C, TICAM1, TMEM107, MX2, KLK8, ZNG1B, NHS, ETS1, H2BC26, MFAP2, IFIT2, SKP2, SVIL, GDPD5, C1QTNF6, GJB5, IFI44,
RAPSN, ZNG1A, PARP9, GTPBP10, HMBS, KLHL22, TICRR, ANKRD13D, GPR180, TUBA4A, DET1, LAT2, FLT3LG, CCDC138, CCDC24, ANGPTL4, VGLL1, FBXO3, COL6A1, FOXO6, CORO6, AMIGO2, ANKRD65, PI4K2B, CSGALNACT1,
VEGFB, STAT1, CCBE1, EID2, PCYOX1, SPR, LMTK3, APOBEC3G, BIK, PPP2R5B, ZFP82, ADAMTS20, ZNF646, TET1, NAPB, KRT81, COL17A1, NAGK, TTC39A, BARD1, CPEB1, TRMT2B, TNNT1, TSPAN1, DNAI3,
DAPP1, GRAMD2B, MLH1, HLA-DOB, PNPLA3, IFITM1, LTBP2, AFAP1L2, DTL, RPS6KL1, DEPDC5, SMYD4, LACC1, TBC1D32, SFXN3, ARHGAP26, RADIL, HSPA14, CFB, PDX1, RMND1, XAF1, DCUN1D4, FAM114A1, ISG15,
ILDR1, SGO1, GPC4, LENG8, SLC6A6, LOXL3, MTG2, RIGI, IFIH1, YTHDC2, DDX60, FAM168A, CD44, RALGAPA2, CFAP74, ZSCAN30, TLR3, ELOVL1, DUSP10, USP18, PLEKHG4, GAB2, STYXL1, VANGL2, APOL3,
SAP30L, PAK3, MFGE8, CHKB, DSE, SPAG8, RNF157, LOXL2, SPRYD7, IL6R, MOB3B, RP2, GNAZ, GRTP1, KDM2B, PRSS16, TNFRSF9, OAS1, ASB13, AGPAT1, CYP4F2, LAP3, CDIN1, CLCN7, RELL2,
ABLIM1, APOBEC3D, PARP14, TMEM8B, SEMA3D, COA6, RCAN3, PORCN, HSD3B7, TNC, FN3K, SEC11C, APOL2, CLIP4, BIVM, TRERF1, ARHGAP29, APOL4, MARCHF8, UBE2L6, INPP5J, UCHL3, EEF1AKMT2, MGAT5, MX1,
FIGNL1, SSH2, B4GAT1, TMEM62, HDAC9, CSTF2, ACRBP, FBXO48, ATP11A, ASH2L, ITM2C, EPSTI1, NHLRC1, CERCAM, SAMD4A, ELAVL3, PPP1R18, SLC9A9, PXMP4, ARMCX5-GPRASP2, MPC1, ABT1, PACC1, CFAP54, MTF1,
LGALS9B, WFS1, AKR1C2, DCLRE1A, GTF2H2, MICA, SLC35E2A, RPS6KB2, SLC25A35, IL1A, PRLR, FANCB, ARPIN, NECAB3, HAUS8, FRMD4A, GALK1, KLC4, CFAP251, IDH2, AGAP3, LZTS3, CDYL, RBBP9, CELSR3,
ATP7A, ENG, SIMC1, HYDIN, PIEZO1, AIF1L, TSPAN18, SLC2A10, RAI14, PDP2, CTBS, SLC60A1, LY6E, RPA3, SLC10A5, GM2A, TEAD3, FOXD1, FHL1, RBFA, GBGT1, GPR160, UROS, DGUOK, SETDB1,
OGDHL, TSEN34, TGFA, CYB5R1, ZFP41, SPRY4, ANKRD27, PHF11, STOX2, TBC1D24, BRME1, NDUFB3, ZSCAN20, AKR1C3, TNIP1, ABL2, SFXN4, PPP1R3C, RMI1, PKN3, EXO1, PANX1, SDC4, CD82, USP40,
UFD1, MDC1, ZNG1E, HPCAL1, SERTAD4, HTR1D, C1GALT1C1, TTI1, NMRAL1, MTURN, TMEM9, TRIM45, MXD4, GBP1, PROSER1, POLN, E2F2, ATOSB, BBC3, OTUD3, TSPAN4, ENTREP1, MAPRE3, LGALS1, CYP4V2,
ZSCAN2, DUSP8, NAGA, DMGDH, CUTA, GSAP, ABLIM3, POLM, CALR, MST1, FAM221A, PPIC, SELENOK, PPEF1, SLC25A15, UQCC1, CRMP1, ERCC4, DCTN5, MMP1, PLEKHH1, ORC4, GPRASP2, NXT2, HECTD3,
PPP1R7, NPL, PTDSS2, F8, WDR31, ANKLE1, TWF2, MST1R, SULT1A2, VPS37A, DERL2, SERPINB2, KYNU, LCAT, FKBP9, AKR1C4, SIRT6, SMUG1, DHFR2, SNN, SGSM3, SLFN12L, MAPK10, AEN, RFXAP,
RTKN, MEGF9, ARMCX6, DQX1, SFI1, GSTM4, NTF4, ABHD2, WDTC1, PPIP5K1, BDH2, ABCB1, RHOBTB1, TIMM21, ADPRH, NPRL2, ZG16B, PARP3, RAB3B, ZC3HC1, PPIF, TRIM32, ATAD3C, IL1B, DPH3,
SEC61A2, TBC1D19, TSPAN9, EBP, TUBG1, PCDHB2, FBXL4, CACNB1, BTN2A2, NAA40, BTN2A1, TUBB2A, RELCH, DNMBP, GRAMD1B, FGD6, MYBL1, ADGRE2, SMOX, IFITM3, MMD, SPACDR, BCL2, KCTD11, UFSP2,
IL7R, FMNL2, PALB2, XRCC2, TSC22D1, RASGRP1, ARVCF, ZNF275, DSN1, SCRN3, ARV1, FLNC, GABBR1, TTC33, PRKAA2, TRMU, EYA2, MAN2A2, PIGH, RAPGEF6, IRF5, USP41P, FCGRT, MOB3C, ZBTB4,
AGBL2, SLC30A6, PEX7, HS1BP3, HACE1, GPR176, OCIAD2, PAQR7, SREK1IP1, MSH2, CHD1L, QDPR, PDIA6, TRANK1, SRXN1, CNTNAP3B, ZSCAN22, SLC35D2, SLC25A22, TRAM1L1, ZNF493, LGALS9C, UBE2T, HAGHL, TBCEL,
BIN1, SAA1, INAVA, NQO2, IFITM2, RANBP2, WBP2NL, CYP2E1, STC1, SP110, ACTA2, NAV3, ACSM3, SLC22A5, IL1RN, TSPYL4, TEAD2, NME4, ZNF169, PMEL, SLC38A9, TMEM61, RABL2B, PLPP3, BLOC1S5,
GOLGA1, TCF19, DHTKD1, ROBO3, SELENOP, IFI27L1, FBXL19, STEAP4, MAPK8IP3, EHF, DNMT3A, KIRREL1, UGCG, MROH7, TPD52, FGFRL1, CRABP2, LIPA, RAG1, TPMT, ZMIZ2, DPH3P1, ABCC4, INSC, DDIAS,
ANKRD22, CCDC149, SH3TC2, RPA2, PPT2, SLC67A2, GGT6, RABAC1, FAM167B, NEMP2, INTS4, SNX11, ZFP14, SCN8A, UMAD1, SLC37A3, FXYD5, OAS2, CCHCR1, FAM234B, RALGPS1, SAA2, SYNGR1, HEMK1, MICOS10,
DTNBP1, RASSF1, NKX2-2, ZIC5, STX4, PATL2, KLHDC1, TARBP1, CGN, MPP7, NDRG3, PNPLA6, RNF141, SNX9, GALNT6, FBXO43, MAST2, SAMHD1, TMEM170B, SLC13A3, MAPK14, UPK3BL1, SLC9A7, ALG10B, CCZ1,
CLTRN, MASTL

Set: PMC8863882-41419 2022 4627 MOESM8 ESM.xlsx-S-table5-up FaDu-DDP Vs FaDu-Unnamed 1
Study: PMC8863882
